Organism: Sus scrofa
Source: Gene Ontology annotations
Aspect: molecular function
Evidence codes: IBA biological aspect of ancestor; IEA electronic annotation

Genes annotated directly (1):
- ADK: enables, IEA; IBA

GO term: adenosine kinase activity
Catalysis of the reaction: ATP + adenosine = ADP + AMP.
Identifier: GO:0004001
Synonyms: adenosine 5-phosphotransferase activity
Parent terms: is a nucleoside kinase activity
